Cell type: Epithelial cell, Undefined, Lung Cancer
Species: Homo sapiens
Database: CellMarker 2.0
Cell Ontology: CL:0000066
Papers: TLE1 promotes EMT in A549 lung cancer cells through suppression of E-cadherin. Biochemical and biophysical research communications 2014 (PMID 25446087)
Tissue: Undefined
Condition: Lung Cancer

Marker genes (1):
- E-cadherin: experiment (PMID 25446087)
